# ZNF444 (zinc finger protein 444)

Organism: Homo sapiens
Source: TFLink, small-scale evidence

Targets (1):
- SCARF1 (scavenger receptor class F member 1): inferred by curator [TRRUST]; PMID 11978792, 29087512
